# catecholamine metabolic process

Organism: Xenopus tropicalis
Source: Gene Ontology annotations
Aspect: biological process
Evidence codes: IBA biological aspect of ancestor; IEA electronic annotation

The chemical reactions and pathways involving any of a group of physiologically important biogenic amines that possess a catechol (3,4-dihydroxyphenyl) nucleus and are derivatives of 3,4-dihydroxyphenylethylamine.

Genes annotated directly (1):
- ddc (dopa decarboxylase): involved in, IBA

Genes annotated directly: acts upstream of or within, IEA (4):
- LOC100135405 (uncharacterized LOC100135405)
- comt.2 (catechol-O-methyltransferase gene 2)
- comt (catechol-O-methyltransferase)
- dbh (dopamine beta-hydroxylase (dopamine beta-monooxygenase))

Further genes annotated to more specific terms (6):
fbxw8, rnf180, LOC100498399, th2, th, tomt

Identifier: GO:0006584
Synonyms: catecholamine metabolism
Parent terms: is a biogenic amine metabolic process; is a catechol-containing compound metabolic process
Child terms with annotated genes: epinephrine metabolic process (2); norepinephrine metabolic process (4); dopamine metabolic process (9); catecholamine biosynthetic process (4); catecholamine catabolic process (6)
